Gene list: glial cell differentiation (GO:0010001)
Species: Drosophila melanogaster
Database: FlyEnrichr library GO Biological Process GeneRIF
Set type: genes linked to the term through PubMed papers that mention both

Genes (12):
InR Notum pros myo hb kon wg bdl htl crb Mp Myc
